microRNA set: Endocytosis
Species: Homo sapiens
Database: miEAA, TAM Function precursor

microRNAs (8):
- hsa-mir-103a-1
- hsa-mir-103a-2
- hsa-mir-103b-1
- hsa-mir-103b-2
- hsa-mir-107
- hsa-mir-199a-1
- hsa-mir-199a-2
- hsa-mir-199b
